Organism: Drosophila melanogaster
Source: Gene Ontology annotations
Aspect: biological process
Evidence codes: IGI genetic interaction; IMP mutant phenotype; ISS sequence or structural similarity

Genes annotated directly (5):
- fzo (fuzzy onions): involved in, IMP PMID:18799731
- Marf (Mitochondrial assembly regulatory factor): involved in, IMP PMID:20194754; IMP PMID:24192653
- mst (misato): involved in, ISS
- Opa1 (Optic atrophy 1): involved in, IMP PMID:20194754
- Pgam5 (Phosphoglycerate mutase 5): involved in, IGI with Marf PMID:37498743

GO term: positive regulation of mitochondrial fusion
Any process that increases the frequency, rate or extent of merging of two or more mitochondria within a cell to form a single compartment.
Identifier: GO:0010636
Parent terms: is a regulation of mitochondrial fusion; is a positive regulation of organelle organization; is a positive regulation of developmental process
Regulates: positively regulates mitochondrial fusion
